# 46,XY sex reversal 5

Organism: Rattus norvegicus
Source: Rat Genome Database disease ontology annotations
Evidence codes: ISO sequence orthology

A 46 XY sex reversal characterized by an XY karyotype, phenotypically female genitalia and failure to develop secondary sexual characteristics at puberty including menstruation that has material basis in homozygous or compound heterozygous mutation in the CBX2 gene on chromosome 17q25.3.

Genes annotated directly (1):
- Cbx2 (chromobox 2): ISO from CTD; ISO from OMIM; ISO from ClinVar PMID:25741868

Identifier: DOID:0111776
Synonyms: 46,Xy Gonadal Dysgenesis, Complete, Cbx2-Related; 46,XY SEX REVERSAL, CBX2-RELATED; CBX2-RELATED CONDITION; Disorder Of Sex Development, 46,Xy, Cbx2-Related; SRXY5; XY sex reversal, CBX2-related
Parent terms: is a autosomal recessive disease; is a 46,XY complete gonadal dysgenesis
